Organism: Mus musculus
Source: miEAA, Cellular miRNAome Highly expressed mature

microRNAs (7):
mmu-miR-22-3p mmu-let-7b-5p mmu-let-7c-5p mmu-miR-1a-3p mmu-let-7f-5p mmu-miR-206-3p mmu-miR-21a-5p

microRNA set: Highly expressed in Myotube
